Organism: Homo sapiens
Source: ChEA3 tissue library, colon
Content: genes co-expressed with the factor in samples of this tissue

Co-expressed genes (300):
HLF, REEP1, POPDC1, DIXDC1, ARMCX1, JAZF1, LMO3, EML1, NECAB1, SMYD1, ATP2B4, FERMT2, RAB23, C1QTNF7, CPED1, PDLIM3, DYNC1I1, PLN, MSRB3, CACNA2D1, SLMAP, MYOCD, HCFC2, MYLK, CPXM2,
GUCY1B1, PDZRN4, ZEB1, PLA2G5, MAP9, FAT4, PGM5, SORBS2, SORBS1, PPP1R12B, CFL2, PRUNE2, FHL1, AC013461.1, NIBAN1, DDR2, SLC25A27, TTLL11, PALLD, KANK2, CAB39L, STON1, NAP1L5, SCN7A, IRAG1,
HSPB8, PGR, FBXO32, SH3BGRL, KIAA0408, ROR2, ARHGAP6, PBX3, NEXN, MAB21L2, CHRDL1, CASQ2, TBC1D1, SPARCL1, RNF150, KCNMA1, PARVA, DSTN, DZIP1, PKD2, SVIL, PPP1R12A, EPHA7, PDZRN3, CSRP1,
ACTA2, ATP1A2, BNC2, SYNM, CCBE1, CLMP, ANGPTL1, SPART, TNS1, CACNA1C, LRCH2, SAXO6, PRKG1, ANK2, CLIC4, CAP2, RBPMS, CALD1, FILIP1, GYG1, CLIP4, MEIS1, DPYSL3, TSHZ3, RYR2,
ASB2, AKT3, MBNL1, GDNF, MAMDC2, ASB5, PEG3, F8, CDON, MTURN, PDE5A, MORN5, DMD, TACC1, SLC8A1, FLNC, SAMTOR, VCL, SYNPO2, AMOTL1, FOXP2, SLFN12, FBXO30, GPRASP1, NR3C1,
RAB9B, TPM1, JCAD, CFAP91, BAG2, SPEG, STARD13, PPP1R1A, MICU3, MXRA7, ACTG2, CHRM2, EPHA6, SEMA3E, NRXN3, TMEM35A, GUCY1A1, FYCO1, TSPYL5, NPTX1, ANTXR2, TGFBR3, MPDZ, SMTN, HAND2,
MYH11, RASSF8, ITGA1, PTPRM, PPP3CB, CCSER2, MGP, SGCB, ANKS1B, KATNAL1, KCNQ4, SOBP, SGCD, RNF180, MTCL1, DNAAF9, TNFSF12, DYM, DPY19L2, TAGLN, METTL24, DES, RUNX1T1, MITF, ZCCHC24,
MEF2A, AHNAK2, NT5DC3, SYNC, MARCHF2, CCDC69, PELI2, PDGFC, SULF1, TACR2, PCDHA6, FRG1FP, CDH19, LPP, ASPN, PRICKLE2, ARMC8, LMOD1, KLF9, MTND4LP9, ZMYND11, AOC3, ARHGAP10, FMO9P, NFIA,
FBXO47, TRIM9, EOGT, TCEAL2, RP11-108F13.2, ZNF461, CYP2A7, SETBP1, FAM13B, CNN1, RIMKLBP1, TPM2, RARB, PRDM6, POPDC2, NANOS3, KLF7, ITPR1, ADCYAP1R1, SHISAL1, TES, PBX1, RORA, CTNNA3, DAPK1,
ZBTB47, CLUL1, HIPK3, DCAF17, WWTR1, PLPP7, TSPAN2, PCDH7, TLN1, RSPO2, TPO, SGCE, DDO, TMEM267, CLIP3, MYOM1, MEIS2, TRIM23, FNBP1, HTR2B, ZDHHC17, KLHDC1, JMY, EN1, FAM178B,
ROR1, SEMA3C, PTCHD1, KLHL5, PARD3B, ZBTB4, FBXO8, ZNF304, SMPX, KCNA5, AMZ2P1, PTGER3, ANKRD34A, TGFBR1, NCAM2, PJA2, MYL9, TMOD2, TGFB1I1, FBLN5, SKIC3, IGIP, RP11-542C16.2, RBFOX2, POLI,
EPM2A, PIK3CA, JAM3, RNF217, ZNF197, RP11-101E3.5, EVC, RERG, ENOX1, DIP2C, PKIG, FGF7, LRIG1, PTGIS, ELOBP3, JPH2, KLHL42, ADARB1, RP11-231P20.6, DPT, SUGT1P2, FGF2, ITGA7, HOXD12, LAYN

Transcription factor: ZNF25 (zinc finger protein 25)
